Gene list: TG(22:0/22:5(4Z,7Z,10Z,13Z,16Z)/22:1(13Z))
Species: Homo sapiens
Database: Harmonizome dataset HMDB Metabolites of Enzymes
Link: http://www.hmdb.ca/metabolites/HMDB46814
Set type: metabolite
Association: protein-metabolite associations by manual literature curation
Measurement: association by literature curation

Genes (34):
- APOA1 (apolipoprotein A1)
- APOA4 (apolipoprotein A4)
- APOA5 (apolipoprotein A5)
- APOB (apolipoprotein B)
- APOC3 (apolipoprotein C3)
- APOE (apolipoprotein E)
- CD36 (CD36 molecule (CD36 blood group))
- CEL (carboxyl ester lipase)
- CES1 (carboxylesterase 1)
- CETP (cholesteryl ester transfer protein)
- CPT1A (carnitine palmitoyltransferase 1A)
- CPT1B (carnitine palmitoyltransferase 1B)
- CPT2 (carnitine palmitoyltransferase 2)
- DGAT1 (diacylglycerol O-acyltransferase 1)
- DGAT2 (diacylglycerol O-acyltransferase 2)
- LIPA (lipase A, lysosomal acid type)
- LIPC (lipase C, hepatic type)
- LIPE (lipase E, hormone sensitive type)
- LIPF (lipase F, gastric type)
- LIPG (lipase G, endothelial type)
- LPL (lipoprotein lipase)
- MGLL (monoglyceride lipase)
- MOGAT1 (monoacylglycerol O-acyltransferase 1)
- MOGAT2 (monoacylglycerol O-acyltransferase 2)
- MOGAT3 (monoacylglycerol O-acyltransferase 3)
- MTTP (microsomal triglyceride transfer protein)
- P4HB (prolyl 4-hydroxylase subunit beta)
- PLB1 (phospholipase B1)
- PNLIP (pancreatic lipase)
- PNLIPRP1 (pancreatic lipase related protein 1)
- PNLIPRP2 (pancreatic lipase related protein 2 (gene/pseudogene))
- PNPLA3 (patatin like domain 3, 1-acylglycerol-3-phosphate O-acyltransferase)
- PNPLA4 (patatin like domain 4, phospholipase and triacylglycerol lipase)
- SLC27A1 (solute carrier family 27 member 1)
